Organism: Homo sapiens
Source: Harmonizome dataset GO Biological Process Annotations 2023
Set type: biological process
Association: gene-biological process associations from curated gene annotations
Measurement: association by literature curation

Genes (66):
AMBRA1 AP4M1 ARFIP2 ATG101 ATG12 ATG13 ATG14 ATG16L1 ATG16L2 ATG2A ATG2B ATG3 ATG4B ATG4D ATG5 ATG7 ATG9A ATG9B ATP2A2 BECN1 BECN2 ELAPOR1 EMC6 GABARAP GABARAPL1
GABARAPL2 GABARAPL3 IRGM LRBA MAP1LC3A MAP1LC3B MAP1LC3B2 MAP1LC3C MFN2 NSFL1C PACS2 PIK3C3 RAB19 RAB1A RAB1B RAB23 RAB35 RAB43 RAB7A RB1CC1 RUFY4 SMURF1 STING1 STX12 STX17
TMEM41B TOM1 TP53INP1 TP53INP2 UBQLN1 UBQLN2 UBXN2A UBXN2B ULK1 ULK2 ULK3 VMP1 WDR45 WDR45B WIPI1 WIPI2

Gene set: autophagosome assembly
The formation of a double membrane-bounded structure, the autophagosome, that occurs when a specialized membrane sac, called the isolation membrane, starts to enclose a portion of the cytoplasm. (Gene Ontology, GO_0000045)
Link: http://amigo.geneontology.org/amigo/term/GO_0000045
